Prostate_Chandran07_100genes
Homo sapiens, GeneSigDB

Table 2 Top 100 genes differentially expressed in metastatic samples compared to primary tumor samples

Tissue: Prostate
Study organism: Human
Platform: affy_HG-U95Av2
Source paper: PMID 17430594, table21

Genes (52):
IBTK RPS27L TUBA1B ANXA11 CRYL1 BOC APCDD1 AR DDX17 LARP1 MAGED2 RAB34 CBX4 ENTR1 PBXIP1 EIF1AX NR4A1 HSPD1 CELF1 SCARNA12 ETHE1 JPT1 ZDHHC4 STAT6 FOS
YY1 IER2 SOD1 SFRP1 PABPC1 GRB2 CRYBG1 AK4P3 UGT2B15 PYGB WNT5B RALA G3BP1 GIT1 NOP53 TOMM20 CIRBP KMT2E WAS BASP1 MRC2 B3GAT1 HSP90AA1 VPS28 POMT1
H2AZ2 AK3
